Organism: Mus musculus
Source: Enrichr library MGI Mammalian Phenotype 2017
Set type: genes associated with a phenotype

Genes (9):
Asic3, Dscam, Lgr4, Lrp5, Map1b, Rpl24, Rs1, Sirt1, Vldlr

Gene list: MP:0008512 disorganized retinal inner nuclear layer
